Set: polyamine metabolic process
Species: Homo sapiens
Database: Harmonizome dataset GO Biological Process Annotations
Description: The chemical reactions and pathways involving polyamines, any organic compound containing two or more amino groups. (Gene Ontology, GO_0006595)
Link: http://amigo.geneontology.org/amigo/term/GO:0006595
Set type: biological process
Association: gene-biological process associations from curated gene annotations
Measurement: association by literature curation

Genes (21):
- ADI1 (acireductone dioxygenase 1)
- AGMAT (agmatinase (putative))
- AMD1 (adenosylmethionine decarboxylase 1)
- APIP (APAF1 interacting protein)
- AZIN1 (antizyme inhibitor 1)
- AZIN2 (antizyme inhibitor 2)
- DHPS (deoxyhypusine synthase)
- ENOPH1 (enolase-phosphatase 1)
- GOT1 (glutamic-oxaloacetic transaminase 1)
- MRI1 (methylthioribose-1-phosphate isomerase 1)
- MTAP (methylthioadenosine phosphorylase)
- OAZ1 (ornithine decarboxylase antizyme 1)
- OAZ2 (ornithine decarboxylase antizyme 2)
- OAZ3 (ornithine decarboxylase antizyme 3)
- ODC1 (ornithine decarboxylase 1)
- PAOX (polyamine oxidase)
- SAT1 (spermidine/spermine N1-acetyltransferase 1)
- SAT2 (spermidine/spermine N1-acetyltransferase family member 2)
- SMOX (spermine oxidase)
- SMS (spermine synthase)
- SRM (spermidine synthase)
